Set: nephrolithiasis
Species: Homo sapiens
Database: Harmonizome dataset GWASdb SNP-Disease Associations
Description: Formation of stones in the KIDNEY. (Experimental Factor Ontology, EFO_0004253)
Link: http://jjwanglab.org/gwasdb/gwasdb2/gwasdb2/go_trait/DOID:585
Set type: disease
Association: gene-disease associations by manual GWAS curation
Measurement: genetic association by data aggregation from genome-wide association and other genetic association studies

Genes (28):
- CLDN14 (claudin 14)
- RGS14 (regulator of G protein signaling 14)
- DGKH (diacylglycerol kinase eta)
- MINDY4 (MINDY lysine 48 deubiquitinase 4)
- CARMIL1 (capping protein regulator and myosin 1 linker 1)
- SLC5A5 (solute carrier family 5 member 5)
- JAK3 (Janus kinase 3)
- CABLES1 (Cdk5 and Abl enzyme substrate 1)
- PKN1 (protein kinase N1)
- NEDD4L (NEDD4 like E3 ubiquitin protein ligase)
- GRIA4 (glutamate ionotropic receptor AMPA type subunit 4)
- SLC34A1 (solute carrier family 34 member 1)
- TAF8 (TATA-box binding protein associated factor 8)
- BCAS3 (BCAS3 microtubule associated cell migration factor)
- CABP5 (calcium binding protein 5)
- MYOM1 (myomesin 1)
- MROH2A (maestro heat like repeat family member 2A)
- SLC26A7 (solute carrier family 26 member 7)
- LRP2 (LDL receptor related protein 2)
- ADAMTS12 (ADAM metallopeptidase with thrombospondin type 1 motif 12)
- PIAS4 (protein inhibitor of activated STAT 4)
- TAFA2 (TAFA chemokine like family member 2)
- OPTC (opticin)
- NOS1AP (nitric oxide synthase 1 adaptor protein)
- ADAMTS14 (ADAM metallopeptidase with thrombospondin type 1 motif 14)
- SLC4A1AP (solute carrier family 4 member 1 adaptor protein)
- MAP3K5 (mitogen-activated protein kinase kinase kinase 5)
- PFN3 (profilin 3)
